# pseudocleavage

Organism: Caenorhabditis elegans
Source: Gene Ontology annotations
Aspect: biological process
Evidence codes: IMP mutant phenotype

Partial constriction of the cytoplasm of a cell to form a furrow that resembles a cleavage furrow but does not complete cytokinesis.

Genes annotated directly (1):
- cdk-2 (Cyclin-dependent kinase 2;cyclin-dependent kinase): involved in, IMP PMID:10207147

Further genes annotated to more specific terms (6):
- pph-6 (Serine/threonine-protein phosphatase 6 catalytic subunit)
- ani-1 (Anillin-like protein 1)
- par-5 (14-3-3 domain-containing protein;14-3-3-like protein 1)
- pam-1 (Puromycin-sensitive aminopeptidase)
- csnk-1 (Casein kinase I gamma)
- saps-1 (Serine/threonine-protein phosphatase 6 regulatory subunit)

Identifier: GO:0030588
Parent terms: is a multicellular organismal process; part of embryo development
Child terms with annotated genes: first cell cycle pseudocleavage (6)
